Organism: Homo sapiens
Source: Enrichr library ARCHS4 TFs Coexp
Set type: genes whose expression correlates most with the named gene across public RNA-seq samples
Resource: http://amp.pharm.mssm.edu/archs4

Genes (299):
AC004019.10, AC007365.4, AC009014.3, AC069154.4, AC079150.2, ADCY2, ADGRG1, ANKRD33, ANKS1B, ANO8, APC2, APLP1, ARK2C, ASIC1, ATAT1, ATCAY, ATP5F1E, ATP5F1EP2, AUTS2, BARHL2, BASP1, BEX1, BEX4, BRSK2, C1orf122,
CABP7, CACNB3, CAMK2N2, CARMIL3, CASTOR3P, CCDC184, CCDC34, CDKN1C, CECR2, CELF3, CELF5, CELSR3, CENPV, CFAP298, CHN2, CHRNA4, CHRNE, CHST8, CNIH2, CNTFR, CNTN2, COX7A2, COX7C, CPNE9, CRMP1,
CTC-505O3.1, CTD-2218G20.1, CTD-2574D22.6, CTXN1, CUTA, DCC, DDAH2, DENND6B, DIO3, DMRTA2, DNER, DPYSL3, DPYSL4, DPYSL5, DRAXIN, DRC5, DTX3, DYNLT2B, EBF3, EFS, EID2, ELAVL3, ELAVL4, EMX2, ENO2,
EOMES, EYA2, FAM171A2, FAM89B, FANK1, FBLL1, FEZF1, FIMP1, FJX1, FKBP1B, FNDC5, FZD3, GAL3ST4, GAREM2, GDAP1L1, GDF1, GDF11, GDI1, GDPD1, GJD2, GKAP1, GNAS, GNAZ, GNG3, GNG4,
GNG8, GPC2, GPM6A, GPR153, GPR6, GTF2IP1, H3-3A, H3P36, H3P6, HCN3, HIGD1C, HNRNPA1P40, IGF2BP2, IGSF21, INA, INAFM1, INSM1, INSM2, ISLR2, KHDRBS3, KIAA0408, KIAA1549, KIF3A, KIF5C, KLC1,
KLHDC8B, KLHL35, L1CAM, LCMT2, LEMD1, LENG9, LHX1, LHX2, LHX9, LINGO1, LINGO2, LRRC4B, LRRC55, LRRIQ1, MAB21L3, MAGED4B, MAGEF1, MAP1B, MAP6, MATCAP1, MDK, MEX3A, MIDN, MORN4, MPP3,
MSANTD3-TMEFF1, MSRB2, MTND3P25, MYL6B, MYO16, MYT1, NACAD, NAV1, NDN, NDUFB11, NDUFB8, NEDD8, NEFM, NEFMP1, NFASC, NHLH1, NHLH2, NICOL1, NKAIN1, NKAIN4, NME7, NOVA1, NPIPA3, NPM1P40, NYAP1,
ONECUT2, PALM, PCBP4, PGM5P2, PHF14, PHF21B, PI4KAP1, PNISR, POU2F2, POU3F3, PPDPF, PPP1R1A, PRDX2, PRKCG, PRMT8, PRR36, PRRG3, PSMC1P5, PTH2, PTPDC1, RAB15, RBP1, RD3, REEP2, REM2,
RFX3, RGMB, RND2, ROBO3, RP11-155G14.1, RP11-20O24.4, RP11-283C24.2, RP11-296O14.1, RP11-321C24.4, RP11-325O24.5, RP11-383G10.3, RP11-410L14.1, RP11-536P16.2, RP11-83J16.3, RP11-83M16.1, RP3-393E18.1, RP5-878I13.1, RPAIN, RPL17P25, RPL17P37, RPL30P13, RPL35A, RPL36AP39, RPL36AP43, RPL37A,
RPL37P6, RPL38P3, RPL3P4, RPS15AP38, RPS20P2, RSPO3, RTF1, SANBR, SAT2, SBK1, SCRT1, SEPTIN3, SERF1B, SERP2, SEZ6L2, SHC2, SINHCAFP3, SIX3, SLIT1, SNN, SOBP, SOX12, SPINK9, SRGAP3, SSBP3,
STAG2, STMN2, STMN4, SV2A, SVBP, SYCE1L, SYP, SYT17, TAC3, TAGLN3, TCAF1, TMEM121B, TMEM163, TMEM169, TMEM198, TMEM200B, TMEM200C, TMEM35A, TPBGL, TRH, TSPAN11, TSPAN18, TTC3, TTC9B, TUBA1A,
TUBAP2, TUBB2B, TUBB3, TXNL4A, UBE2E3, UBE2QL1, UBL5, UCHL1, UNCX, VPS37D, VSTM2B, WDR86, WFIKKN1, XPA, ZFHX2, ZFHX4, ZFTA, ZNF302, ZNF48, ZNF608, ZNF618, ZNF738, ZSCAN18, ZSWIM5

Set: LHX5 human tf ARCHS4 coexpression
